Gene list: GOBP_RETINAL_PIGMENT_EPITHELIUM_DEVELOPMENT
Species: Homo sapiens
Database: MSigDB 2026.2.Hs, GO biological process
Description: retinal pigment epithelium development
Exact source: GO:0003406

Members (6):
CLDN19 CLDN3 MED1 MFSD2A PAX2 TBC1D32
